# L-glutamine import across plasma membrane

Organism: Sus scrofa
Source: Gene Ontology annotations
Aspect: biological process
Evidence codes: IEA electronic annotation

The directed movement of L-glutamine from outside of a cell, across the plasma membrane and into the cytosol.

Genes annotated directly (1):
- SLC38A1 (solute carrier family 38 member 1): involved in, IEA

Identifier: GO:1903803
Synonyms: L-glutamine import into cell; L-glutamine uptake
Parent terms: is a L-glutamine transport; is a amino acid import across plasma membrane; is a L-alpha-amino acid transmembrane transport
